Organism: Homo sapiens
Source: PTMsigDB
Category: kinase substrate sites from in vitro kinase-to-phosphosite screens

Substrates and sites (77):
- HSPB1 (heat shock protein family B (small) member 1): T180
- ENO3 (enolase 3): T19
- YWHAQ (tyrosine 3-monooxygenase/tryptophan 5-monooxygenase activation protein theta): T30
- FASN (fatty acid synthase): S265
- RPL13 (ribosomal protein L13): S109; S97
- EIF2S1 (eukaryotic translation initiation factor 2 subunit alpha): T279
- HSPD1 (heat shock protein family D (Hsp60) member 1): S225
- GAPDH (glyceraldehyde-3-phosphate dehydrogenase): S148
- RPS2 (ribosomal protein S2): T285
- SNRPC (small nuclear ribonucleoprotein polypeptide C): T14
- P0DN76: S7; T11
- TPI1 (triosephosphate isomerase 1): T214
- RPS6 (ribosomal protein S6): S6; T10
- H1-2 (H1.2 linker histone, cluster member): S2; T4
- CFL1 (cofilin 1): T91
- MYL6B (myosin light chain 6B): T101
- SUB1 (SUB1 regulator of transcription): S104; S111
- RPL5 (ribosomal protein L5): T177
- MYH9 (myosin heavy chain 9): S1892
- VCP (valosin containing protein): S7
- TKT (transketolase): S439; T342
- SLK (STE20 like kinase): T1202
- SNRPA1 (small nuclear ribonucleoprotein polypeptide A'): S212
- PDIA3 (protein disulfide isomerase family A member 3): S474
- RPS4X (ribosomal protein S4 X-linked): T184
- RPS18 (ribosomal protein S18): T60
- PKM (pyruvate kinase M1/2): S77; T454; T95
- G3BP2 (G3BP stress granule assembly factor 2): T227
- PSMA1 (proteasome 20S subunit alpha 1): T207
- RPL24 (ribosomal protein L24): S7
- RCN1 (reticulocalbin 1): S80; S55; T76
- CFL2 (cofilin 2): T91
- ABCF1 (ATP binding cassette subfamily F member 1): S595
- RPL10A (ribosomal protein L10a): S3
- PDIA6 (protein disulfide isomerase family A member 6): S227
- CAT (catalase): S515; S517; T511
- TNPO1 (transportin 1): S331
- IMPDH2 (inosine monophosphate dehydrogenase 2): S426
- CALU (calumenin): S69
- RPS11 (ribosomal protein S11): T6
- YWHAB (tyrosine 3-monooxygenase/tryptophan 5-monooxygenase activation protein beta): T32
- LIMCH1 (LIM and calponin homology domains 1): S48
- SET (SET nuclear proto-oncogene): S140; S38; S108
- RPL7A (ribosomal protein L7a): S209
- ENO1 (enolase 1): S272
- PPA1 (inorganic pyrophosphatase 1): T245; T246
- CNPY2 (canopy FGF signaling regulator 2): S74
- MSN (moesin): S536
- RPS19 (ribosomal protein S19): S93
- NUCLEOLIN (nucleolin multifunctional protein): S356; T464
- UBA1 (ubiquitin like modifier activating enzyme 1): S16
- NACA (nascent polypeptide associated complex subunit alpha): S117
- KPNA2 (karyopherin subunit alpha 2): T73
- PABPC4 (poly(A) binding protein cytoplasmic 4): S319
- NUDCD2 (NudC domain containing 2): S142
- RPL29 (ribosomal protein L29): S142
- CCT2 (chaperonin containing TCP1 subunit 2): T246
- C1QBP (complement C1q binding protein): S87
- COLGALT1 (collagen beta(1-O)galactosyltransferase 1): S616
- PABPC1 (poly(A) binding protein cytoplasmic 1): S322; T319; T321
- CMPK1 (cytidine/uridine monophosphate kinase 1): S180
- CAPZB (capping actin protein of muscle Z-line subunit beta): S245
- RPL8 (ribosomal protein L8): T143
- HNRNPA1 (heterogeneous nuclear ribonucleoprotein A1): S158
- STIP1 (stress induced phosphoprotein 1): S42
- BCLAF1 (BCL2 associated transcription factor 1): S203
- RPS7 (ribosomal protein S7): S4
- ANXA5 (annexin A5): S116; T111
- RPL27 (ribosomal protein L27): S39
- PCBP1 (poly(rC) binding protein 1): S111
- ALDOA (aldolase, fructose-bisphosphate A): S354
- RPS17 (ribosomal protein S17): T102
- HDGF (heparin binding growth factor): S83
- RPS3 (ribosomal protein S3): S35; T242
- TUBB (tubulin beta class I): T285; T290
- EEF1D (eukaryotic translation elongation factor 1 delta): T129
- HSPA8 (heat shock protein family A (Hsp70) member 8): T158

Kinase: MAP3K10.MLK2 (mitogen-activated protein kinase kinase kinase 10)
